Organism: Rattus norvegicus
Source: Rat Genome Database disease ontology annotations
Evidence codes: ISO sequence orthology

Genes annotated directly (2):
- Cx3cl1 (C-X3-C motif chemokine ligand 1): severity, ISO PMID:19327232
- Cx3cr1 (C-X3-C motif chemokine receptor 1): ISO PMID:19327232

Disease: Microscopic Polyangiitis
A primary systemic vasculitis of small- and some medium-sized vessels. It is characterized by a tropism for kidneys and lungs, positive association with anti-neutrophil cytoplasmic antibodies (ANCA), and a paucity of immunoglobulin deposits in vessel walls.
Identifier: DOID:9005070
Synonyms: Microscopic Polyangiitides
Parent terms: is a Anti-Neutrophil Cytoplasmic Antibody-Associated Vasculitis
